Set: Impaired glucose tolerance
Species: Homo sapiens
Database: Enrichr library DisGeNET
Set type: genes associated with a disease
Resource: https://www.disgenet.org

Genes (325):
AAVS1, ABCA1, ABCC8, ACE, ACE2, ACP1, ACVR2B, ADA, ADH1B, ADH1C, ADIPOQ, ADIPOR1, ADIPOR2, ADM, ADRA2B, ADRB2, ADRB3, AGER, AGRP, AGT, AGTR1, AIP, AKT1, AKT2, ALB,
ALDH2, ANGPTL4, APBB3, APOA1, APOB, APOC2, APOE, APP, AQP9, ARG2, ARNT, ASIC3, ATM, ATN1, ATP5PF, BGLAP, BPI, BRD2, BTC, C1QTNF7, CACNA1E, CAMKK2, CAPN10, CARD9, CASQ1,
CAV1, CCL4, CCR2, CD14, CD36, CD59, CD6, CD68, CDKAL1, CERS6, CETP, CISH, CLEC16A, CNR1, COMT, COQ2, CRAT, CRISP2, CRP, CRTC2, CRY1, CSHL1, CTSB, CTSL, CXCR4,
CYB5R4, CYBA, CYP1B1, DECR1, DISC1, DLK1, DNMT1, DPP4, DYNC1H1, ELN, ENPP1, EPO, ERN1, ESR1, ESR2, FABP2, FETUB, FEV, FFAR1, FFAR2, FFAR4, FN1, FOXO1, FRK, FTO,
FXN, G6PC1, G6PC2, G6PD, GAD1, GAS6, GCG, GCGR, GCK, GCKR, GGT1, GH1, GHR, GHRL, GHSR, GLS2, GORASP1, GOT1, GPC4, GPER1, GPR55, GPR83, GPT, GPX4, GSTM1,
HBA1, HBA2, HFE, HHEX, HIF1A, HK2, HLA-DMA, HLA-DMB, HLA-DQB1, HNF1A, HNF1B, HNF4A, HSD11B1, HSD3B2, IAPP, ICAM1, IDE, IFNG, IGF1, IGF1R, IGF2BP2, IGFBP1, IGFBP3, IL6, INS,
INSR, IRF5, IRS1, IRS2, ITGAX, KAT2B, KCNJ11, KISS1R, KLF11, KRT20, LEP, LEPR, LIN28A, LIPC, LMNA, LOC102723407, LPL, MAP4K4, MAP6, MAPK14, MAPK3, MAPK8, MC3R, MC4R, MIR126,
MIR34A, MIR375, MIR423, MIR802, MLXIPL, MOGAT2, MS4A1, MSR1, MT-ATP6, MTG1, MTNR1B, MYD88, MYLK, NAMPT, NCOA5, NEIL1, NEUROD1, NEUROG3, NFKB1, NNT, NOS3, NPY, NR1I2, NR3C1, NR3C2,
NSMCE2, NUCKS1, NUPR1, OGA, OLR1, P2RX7, PAK1, PAX6, PCBD1, PCSK9, PDX1, PGC, PGR, PICALM, PIK3CA, PIK3CB, PIK3CD, PIK3CG, PIK3R1, PIN1, PIN4, PKM, PLA2G1B, PLAC8, PLB1,
PLEKHS1, PLIN1, POLG2, PON1, PPARA, PPARD, PPARG, PPARGC1A, PPP1R3A, PPP1R3C, PRDX3, PRDX4, PRKAA1, PRKAA2, PRKCZ, PRKG1, PRSS55, PSEN1, PSEN2, PTGES2, PTK2B, PTPN1, PTPRN, PTPRN2, PTPRVP,
RABGEF1, RAC1, RAG1, RAP1A, RAPGEF3, RARRES2, RBP4, RELA, REN, RETN, RPS6KB1, RYR2, S100A9, SCD, SCG5, SELE, SELENOT, SENP1, SERP1, SERPINE1, SERPINF1, SFRP5, SGK1, SH2B1, SIRT1,
SLC12A2, SLC27A1, SLC2A14, SLC2A2, SLC2A3, SLC2A4, SLC30A10, SLC30A8, SLC40A1, SLC5A2, SLC5A4, SMTNL1, SOCS3, SPZ1, SRA1, SRGN, STAT3, STX1A, SYT1, TAC1, TAS2R13, TAT, TCF7, TCF7L2, TERF2IP,
TGM2, THBS1, TLR2, TLR4, TNF, TNFRSF1A, TNFRSF1B, TNMD, TP53, TPCN2, TRIB3, TRPM6, TSHZ1, TXNIP, UCHL1, UCP3, USP8, UTS2, UTS2R, WFS1, WNK1, XBP1, YWHAZ, ZBTB7C, ZMPSTE24
